Organism: Homo sapiens
Source: GenCC gene-disease validity submissions

Genes (1):
- NDE1 (nudE neurodevelopment protein 1): moderate (autosomal recessive, Ambry Genetics); strong (autosomal recessive, Labcorp Genetics (formerly Invitae)) PMID:15473967 PMID:21529751; strong (autosomal recessive, Laboratory for Molecular Medicine); definitive (autosomal recessive, G2P) PMID:21529751 PMID:21529752

Disease: lissencephaly 4
Identifier: MONDO:0013527
